MAP2K3 (mitogen-activated protein kinase kinase 3)
Homo sapiens, KEA3, mentha library

Content: binding partners from mentha

Interacting proteins (32):
- ALDOC (aldolase, fructose-bisphosphate C)
- APP (amyloid beta precursor protein)
- ARRB1 (arrestin beta 1)
- CD70 (CD70 molecule)
- DUSP2 (dual specificity phosphatase 2)
- DYRK1B (dual specificity tyrosine phosphorylation regulated kinase 1B)
- FOXA3 (forkhead box A3)
- FOXL1 (forkhead box L1)
- FOXS1 (forkhead box S1)
- HSCB (HscB mitochondrial iron-sulfur cluster cochaperone)
- LRRK2 (leucine rich repeat kinase 2)
- MAP2K3 (mitogen-activated protein kinase kinase 3)
- MAP2K6 (mitogen-activated protein kinase kinase 6)
- MAP3K2 (mitogen-activated protein kinase kinase kinase 2)
- MAP3K3 (mitogen-activated protein kinase kinase kinase 3)
- MAP3K4 (mitogen-activated protein kinase kinase kinase 4)
- MAP3K5 (mitogen-activated protein kinase kinase kinase 5)
- MAPK14 (mitogen-activated protein kinase 14)
- MAPK3 (mitogen-activated protein kinase 3)
- MAPK8IP1 (mitogen-activated protein kinase 8 interacting protein 1)
- MAPK8IP2 (mitogen-activated protein kinase 8 interacting protein 2)
- MAPK8IP3 (mitogen-activated protein kinase 8 interacting protein 3)
- MYH6 (myosin heavy chain 6)
- PKN1 (protein kinase N1)
- PLCB2 (phospholipase C beta 2)
- PTPA (protein phosphatase 2 phosphatase activator)
- RPL13 (ribosomal protein L13)
- SMAD7 (SMAD family member 7)
- SNW1 (SNW domain containing 1)
- SPAG9 (sperm associated antigen 9)
- TAOK2 (TAO kinase 2)
- TINF2 (TERF1 interacting nuclear factor 2)
